T24_URINARY_TRACT
Homo sapiens, Harmonizome dataset CCLE Cell Line Proteomics

Bladder Urothelial Carcinoma cell line (Cancer Cell Line Encyclopedia)

Link: https://depmap.org/portal/cell_line/T24_URINARY_TRACT
Set type: cell line
Association: gene-cell line associations by differential expression of genes across cell lines
Measurement: protein expression by mass spectrometry

Genes (340):
RBM41, NKAP, AGMAT, REPIN1, RDH13, HERC2, N4BP2, RYBP, ULBP3, RTL8A, JMJD6, GTSF1, SLC41A3, BLOC1S1, MRPL47, CCP110, MMS22L, IMPA2, KDM4B, PRPF18, MXRA5, USP36, CLPTM1L, ARHGAP30, NGDN,
ZNF385A, SYF2, ATP5MF-PTCD1, MANF, USP11, MRPL14, IQCN, ZNFX1, SAP30, TMEM214, POLR2K, CHID1, LOX, KCTD18, RGS14, MAP2K1, SLC27A1, MAEA, ZNF770, TAF6L, ACADM, PRADC1, BCL11B, KANK2, EPDR1,
HOGA1, TUBA1B, MFF, DYSF, RASA1, LGALS1, SFR1, MRPS9, ISCU, ALAS1, FAF2, BET1L, ACTBL2, VAPA, PEX26, ZYX, PARD6G, BSG, NUP153, ANAPC16, VCP, ATP11A, SIRT7, CASP2, ANXA2,
HNRNPF, FAM89B, HK1, TUSC1, KIF1B, GTSE1, CRACDL, POLR3H, DHTKD1, PPP2R5D, GBP1, DDX27, CAMLG, HSPA5, SLC43A2, ARFGAP3, SEC11C, RPL7L1, TRMT1, GPS2, EEPD1, RPP14, GSN, TTC1, SND1,
VPS41, TOR1B, OXSM, FBL, EIF4G1, MGAM, CALR, SLC39A8, MRPL55, TMTC3, TMEM181, ITGA1, CRADD, RBPJ, TP53BP1, RPS21, RPS27A, COL5A1, SLC30A9, THEMIS2, NCAPG, NEFL, PRKCQ, NLRP2, CROT,
HINT1, CT45A1, CCDC124, RFXANK, THUMPD3, PIK3R3, VIM, SMARCD3, PPFIA1, BTD, MRPL52, LTAP1, USO1, COL11A1, WDR74, ABCC4, MYO1G, MID1IP1, SUMF2, GRHL1, IL27RA, WIZ, MB, ITPR1, SPANXB1,
RPS6KA5, MITF, RRBP1, EPB41, CDC42EP2, FHL2, DIP2B, PSMC2, SET, PPP1R35, NDUFA6, TMED5, MRPL9, TRAPPC9, SMARCD2, PTPRM, CCNB1, DOK3, HLA-C, CYP51A1, GOLGA2, COP1, DAPK1, HSP90AA1, AKAP9,
ANKS1A, APPL1, LUZP1, ANGEL1, MUC1, DHRS7B, FOXE1, PAPSS1, MZB1, DDI2, USP13, PHF8, ZZEF1, NUP210, ACBD6, LIX1L, HBG1, PTBP1, AFF3, RRP36, MVB12A, CWC25, ABCF3, MBOAT7, PPFIBP2,
CKAP4, PHF20, EMP3, HEATR6, CHCHD5, PDIA3, PKHD1L1, PAPOLA, OGT, H2BC14, POGK, CENPN, SREBF2, RASSF5, TIMM9, EZH1, CERS6, SMIM12, TIMM29, OSGEPL1, ECI1, FAM221A, ARAP3, GPKOW, GOT2,
CT45A5, SF3A1, PIP4P2, CKMT1A, GNAO1, PGM1, ALKBH7, KIFC3, ZNF574, ARHGAP26, ZNF639, RRAGD, KRT82, FUBP3, APBB1IP, CTNNBL1, SMYD5, ZNF787, DES, HCRT, SLC27A3, CACYBP, MBD1, POFUT1, PRKACB,
MRPS25, UBE3C, ACSF2, MMAA, MATR3, AIFM1, GRN, SLC38A2, TRAPPC5, SERINC1, LTA4H, ERCC2, CD109, TYW1, DDAH1, MANBAL, SERPINB8, THADA, FGFR1, HSPA4L, TXNRD2, MIS18A, NFE2L2, PRKAR2A, NDUFS2,
FOXO3, GGCT, SERBP1, IVL, PARG, ZMIZ1, FRRS1, OTULIN, ZNF512, ESRP1, ALG3, TNNC2, VPS28, HNRNPU, TCHH, REEP5, DSTN, TAPBPL, PSG3, TBCK, SGPL1, GTF2H1, XPA, MTO1, RPL36AL,
UFD1, UBE2D4, ACTR10, YLPM1, PLA2G4A, POLR1D, PTBP3, DDIT3, PRC1, THOC7, SNX33, NUDC, HDHD5, MRPS6, ABCB6, ELP5, ANAPC2, PLBD2, CCT7, ATP5ME, ARHGAP21, HNRNPD, PRPH, UCHL1, PALM2AKAP2,
COG4, SYNCRIP, GOLM1, ELF1, ATG101, CCDC93, PES1, TNIP2, CBFA2T3, MGME1, DNAJC1, KRT6B, KRI1, STK25, CDK19
